EPHA2 (EPH receptor A2)
Homo sapiens, KEA3, GTEx.coexp library

Content: genes co-expressed with the kinase across GTEx samples

Co-expressed genes (300):
A2ML1, ABHD17C, ABTB3, ACOX3, ADGRF1, ADH7, ALDH3B2, ALS2CL, ANKRD20A11P, ANXA1, AQP3, ARF6, ARK2N, ARL4D, ATG9B, BARX2, BMAL2, BNIPL, C15orf62, C19orf33, C1orf116, C6orf132, CALML3, CAPN1, CAPN14,
CAPNS2, CARD14, CBLC, CBR3, CCDC120, CD164L2, CDCP1, CDKN2B, CELSR1, CIMAP2, CLCA2, CLCA3P, CLIC3, CLINT1, CNFN, CPNE3, CRABP2, CRB3, CRCT1, CRNN, CRYBG1, CRYBG2, CSTA, CTNND1, CYP4F29P,
CYP4F35P, CYSRT1, DHRS1, DSC2, DSG1-AS1, DSG3, DTX2, DUOXA1, DUSP5, DUSP7, DYNAP, ECM1, EDAR, EHF, EIF6, EMP1, ENDOU, EPGN, EPHA1, EPHX3, EPIST, EPS8L1, EPS8L2, ERO1A, ESPL1,
ESRP1, ESRP2, EVPL, EVPLL, F11R, FABP5, FALEC, FAM110C, FAM135A, FAM25A, FBXW10B, FGFBP1, FTLP10, FUT3, FUT6, FZD10, GBP6, GID8, GIPC1, GJB2, GJB5, GJB6, GLTP, GNA15, GPR157,
GPR78, GPR87, GRB7, GRHL1, GRHL3, GRPEL2, GSDMC, GSTP1, HES2, HOXB1, IGSF3, IL12A-AS1, IL18, IL1RN, IL36A, IPPK, IQANK1, IRF6, ITPKC, IVL, JUP, KLF5, KLK10, KLK11, KLK12,
KLK13, KLK8, KRT13, KRT15, KRT16P3, KRT4, KRT5, KRT6A, KRT78, LAD1, LINC00330, LINC00958, LINC01269, LINC02178, LINC02323, LINC02487, LINC02538, LINC02560, LINC02595, LINC02621, LPAR5, LY6D, LYPD2, LYPD3, MAB21L3,
MAB21L4, MAL, MAL2, MALL, MAST4, MEAK7, MIR205HG, MPZL2, MUC21, N4BP3, NAA20, NCCRP1, NECTIN1, NECTIN4, NFE2L2, NIBAN2, NIPAL1, NLRX1, NMU, NUAK2, OR7E14P, OR7E91P, OTOP3, OVOL1, P2RY1,
PADI1, PAX9, PGLYRP3, PGM2, PHACTR4, PHLDB3, PIGN, PITX1, PKP3, PLA2G3, PLD2, PLEKHA7, PLEKHM1, PLEKHN1, PPL, PPP2R2A, PPP4R1, PRDM1, PROM2, PRRG4, PRSS22, PRSS27, PTK6, PYM1, RAB10,
RAB11A, RAB25, RAB38, RABGGTA, RAET1E, RAET1G, RAET1L, RAP2B, RARG, RCOR1, RELCH, RHBDL2, RHCG, RHOD, RHOV, RIPK4, RNF222, RNF223, RNF225, RREB1, S100A10, S100A14, S100A16, S100A2, SACK1A,
SACK1H, SAMD9, SCEL, SCEL-AS1, SCRIB, SDC1, SDCBP2, SEMA3F, SEMA4B, SERPINB13, SERPINB2, SERPINB3, SFN, SH2D3A, SH3GL1, SLC25A43, SLK, SLURP1, SMAGP, SOWAHC, SOX15, SPINK5, SPINK7, SPINT1, SPNS2,
SPRR1A, SPRR1B, SPRR2A, SPRR2D, SPRR3, STK24, SULT2B1, TACSTD2, TBX6, TGM1, TGM3, TICAM1, TMEM184A, TMEM40, TMEM79, TMOD3, TMPRSS11A, TMPRSS11B, TMPRSS11BNL, TMPRSS11D, TMPRSS11E, TMPRSS11F, TMPRSS11GP, TMPRSS4, TP53AIP1,
TPRG1, TPRXL, TRIM16, TRIM29, TTC22, TTC9, TTLL12, TUBA1C, TXN, TXNDC17, UGT1A7, USH1G, USP6NL, VPS4B, VSIG10L, YOD1, ZBTB5, ZBTB7C, ZDHHC13, ZDHHC5, ZNF185, ZNF431, ZNF562, ZNF823, ZSWIM4
